# Joubert syndrome 23

Organism: Danio rerio
Source: Alliance of Genome Resources disease annotations
Evidence codes: IEA electronic annotation

A Joubert syndrome characterized by delayed development, abnormal eye movements, and abnormal breathing pattern, and molar tooth sign on brain MRI that has material basis in homozygous or compound heterozygous mutation in the KIAA0586 gene on chromosome 14q23.

Associated genes (1):
- si:ch211-185a18.2 (si:ch211-185a18.2): implicated via orthology, IEA based on KIAA0586 (Hsa)

Identifier: DOID:0110992
Synonyms: JBTS23
Parent terms: is a Joubert syndrome
